microRNA set: negative regulation of extracellular matrix constituent secretion (GO:0003332)
Species: Homo sapiens
Database: miEAA, GO Annotations indirect mature

microRNAs (56):
hsa-miR-519d-5p, hsa-miR-6072, hsa-miR-30d-5p, hsa-miR-146a-5p, hsa-miR-519e-5p, hsa-miR-23b-3p, hsa-miR-139-5p, hsa-miR-24-3p, hsa-miR-204-5p, hsa-miR-6884-3p, hsa-miR-181a-5p, hsa-miR-211-5p, hsa-miR-30c-5p, hsa-miR-144-3p, hsa-miR-449a, hsa-miR-200b-3p, hsa-miR-410-3p, hsa-miR-10b-5p, hsa-miR-5196-3p, hsa-miR-6852-3p, hsa-miR-193a-3p, hsa-miR-193b-3p, hsa-miR-6761-3p, hsa-miR-101-3p, hsa-miR-30e-5p,
hsa-miR-96-3p, hsa-miR-19b-3p, hsa-miR-3909, hsa-miR-9-5p, hsa-miR-627-3p, hsa-miR-30a-5p, hsa-miR-6891-3p, hsa-miR-935, hsa-miR-299-3p, hsa-miR-30a-3p, hsa-miR-623, hsa-miR-296-5p, hsa-miR-1277-3p, hsa-miR-129-5p, hsa-miR-5088-3p, hsa-miR-4755-5p, hsa-let-7e-5p, hsa-miR-200c-3p, hsa-miR-326, hsa-miR-19a-3p, hsa-miR-27b-3p, hsa-miR-515-5p, hsa-miR-4793-5p, hsa-miR-335-3p, hsa-miR-363-3p,
hsa-miR-5006-3p, hsa-miR-34c-5p, hsa-miR-34b-3p, hsa-miR-30b-5p, hsa-miR-5695, hsa-miR-34a-5p
